Compound: FLAVANONE
Species: Homo sapiens
Database: Probes & Drugs

Targets (12):
- AKR1B1 (aldo-keto reductase family 1 member B): biochemical pActivity 5.4
- ALOX12 (arachidonate 12-lipoxygenase, 12S type): biochemical pActivity 8.1
- ALOX15 (arachidonate 15-lipoxygenase): biochemical pActivity 4.8
- CASP1 (caspase 1): biochemical pActivity 4.7
- CASP7 (caspase 7): biochemical pActivity 4.6
- CYP19A1 (cytochrome P450 family 19 subfamily A member 1): biochemical pActivity 8.06
- HPGD (15-hydroxyprostaglandin dehydrogenase): biochemical pActivity 4.75
- HSD17B10 (hydroxysteroid 17-beta dehydrogenase 10): biochemical pActivity 4.8
- KDM4E (lysine demethylase 4E): biochemical pActivity 4.55
- MAPT (microtubule associated protein tau): biochemical pActivity 4.97
- SMN1 (survival of motor neuron 1, telomeric): biochemical pActivity 4.5
- TP53 (tumor protein p53): biochemical pActivity 5.65
